microRNA set: CYFIP1
Species: Homo sapiens
Database: miEAA, NPInter mature

microRNAs (2):
- hsa-miR-185-3p
- hsa-miR-193b-3p
